Organism: Homo sapiens
Source: miEAA, GO Annotations indirect mature

microRNAs (5):
- hsa-miR-125a-5p
- hsa-miR-125b-5p
- hsa-miR-218-5p
- hsa-miR-30c-5p
- hsa-miR-34a-5p

microRNA set: peptidylamidoglycolate lyase activity (GO:0004598)
